Brd2 (bromodomain containing 2) (part 2 of 4)
Mus musculus, TFLink, small- and large-scale evidence

Targets, continued:
E2f6 E2f7 E2f8 E4f1 Eaf1 Eaf2 Eapp Ears2 Ebag9 Ebf1 Ebi3 Ebna1bp2 Ebp Ebpl Ecd Ece1 Ece2 Ecel1 Ech1 Echdc1 Echdc2 Echdc3 Echs1 Eci1 Eci2
Eci3 Ecm1 Ecpas Ecrg4 Ecsit Ect2 Ect2l Eda Edar Edaradd Edc3 Edc4 Eddm13 Edem1 Edem2 Edem3 Edf1 Edn1 Edn3 Ednrb Edrf1 Eea1 Eed Eef1a1 Eef1a2
Eef1akmt1 Eef1akmt2 Eef1akmt3 Eef1akmt4 Eef1b2 Eef1d Eef1e1 Eef1g Eef2 Eef2k Eef2kmt Eefsec Eeig1 Eeig2 Eepd1 Efcab10 Efcab11 Efcab12 Efcab14 Efcab3 Efcab6 Efcab7 Efcab8 Efcab9 Efcc1
Efemp1 Efemp2 Efhb Efhc1 Efhd2 Efl1 Efna1 Efna3 Efna4 Efna5 Efnb1 Efnb2 Efnb3 Efr3a Efr3b Efs Eftud2 Egf Egfl7 Egln1 Egln2 Egln3 Egr1 Egr2 Egr3
Egr4 Ehbp1 Ehbp1l1 Ehd1 Ehd2 Ehd3 Ehd4 Ehhadh Ehmt1 Ehmt2 Ei24 Eid1 Eid2 Eid2b Eif1 Eif1a Eif1ad Eif1ax Eif1b Eif2a Eif2ak1 Eif2ak2 Eif2ak3 Eif2ak4 Eif2b1
Eif2b2 Eif2b3 Eif2b4 Eif2d Eif2s1 Eif2s2 Eif2s3x Eif2s3y Eif3a Eif3b Eif3c Eif3d Eif3e Eif3f Eif3g Eif3h Eif3i Eif3j1 Eif3j2 Eif3k Eif3l Eif3m Eif4a1 Eif4a2 Eif4a3
Eif4b Eif4e Eif4e2 Eif4e3 Eif4ebp1 Eif4ebp2 Eif4enif1 Eif4g1 Eif4g2 Eif4g3 Eif4h Eif5 Eif5a Eif5a2 Eif5b Eif6 Eipr1 Elac1 Elac2 Elane Elapor1 Elapor2 Elavl1 Elavl2 Elf1
Elf2 Elf3 Elf4 Elf5 Elfn1 Elk1 Elk3 Elk4 Ell Elmo1 Elmo2 Elmo3 Elmod2 Elmod3 Eloa Elob Eloc Elof1 Elovl1 Elovl2 Elovl4 Elovl5 Elovl6 Elovl7 Elp1
Elp2 Elp3 Elp4 Elp5 Elp6 Emb Emc1 Emc10 Emc2 Emc3 Emc4 Emc6 Emc7 Emc8 Emc9 Emd Eme1 Eme2 Emg1 Emid1 Emilin1 Emilin2 Eml1 Eml2 Eml3
Eml4 Eml5 Eml6 Emp1 Emp2 Emp3 Emsy En2 Enah Enc1 Endod1 Endou Endov Eng Engase Enho Enkd1 Enkur Eno1 Eno2 Eno3 Eno4 Enoph1 Enox1 Enpp1
Enpp3 Enpp4 Enpp5 Ensa Entpd1 Entpd5 Entpd6 Entpd7 Entr1 Entrep3 Eny2 Eogt Eomes Ep300 Ep400 Epas1 Epb41 Epb41l1 Epb41l2 Epb41l4a Epb41l4b Epb41l5 Epc1 Epc2 Epcam
Epg5 Epha1 Epha2 Epha3 Epha4 Epha5 Epha6 Epha7 Epha8 Ephb1 Ephb2 Ephb3 Ephb4 Ephb6 Ephx1 Ephx4 Epm2a Epm2aip1 Epn1 Epn2 Epo Epop Eprs1 Eps15 Eps15l1
Eps8 Eps8l2 Epsti1 Eral1 Erap1 Eras Erbb2 Erbb3 Erbin Erc1 Erc2 Ercc1 Ercc2 Ercc3 Ercc4 Ercc5 Ercc6 Ercc6l Ercc6l2 Ercc8 Ereg Erfe Erg28 Ergic1 Ergic2
Ergic3 Erh Eri1 Eri2 Eri3 Erich1 Erich2 Erich3 Erich5 Erlec1 Erlin1 Erlin2 Erln Ermard Ermardl1 Ermardl2 Ermp1 Ern1 Ero1a Ero1b Erp29 Erp44 Errfi1 Esam Esco1
Esco2 Esd Esf1 Espl1 Espn Espnl Esr2 Esrp1 Esrp2 Esrra Esrrb Esrrg Ess2 Esx1 Esyt1 Esyt2 Esyt3 Etaa1 Etf1 Etfa Etfb Etfbkmt Etfdh Ethe1 Etl4
Etnk1 Etnk2 Ets1 Ets2 Etv1 Etv3 Etv4 Etv5 Etv6 Eva1a Eva1b Eva1c Evc Evc2 Evi2b Evi5 Evi5l Evl Ewsr1 Exd1 Exd2 Exo1 Exo5 Exoc1 Exoc2
Exoc3 Exoc4 Exoc5 Exoc6b Exoc7 Exoc8 Exog Exosc1 Exosc10 Exosc2 Exosc3 Exosc4 Exosc5 Exosc7 Exosc8 Exosc9 Ext1 Ext2 Extl2 Extl3 Eya1 Eya2 Eya3 Eya4 Ezh2
Ezr F11 F11r F2 F2r F2rl1 F2rl2 F2rl3 F3 F8 F8a Fa2h Faah Faap100 Faap20 Faap24 Fabp12 Fabp3 Fabp5 Fadd Fads1 Fads2 Fads6 Faf1 Faf2
Fah Fahd1 Fahd2a Faim Faiml Fam107b Fam110b Fam110c Fam110d Fam111a Fam114a1 Fam114a2 Fam117a Fam117b Fam120a Fam120b Fam120c Fam124a Fam131b Fam133b Fam135a Fam13a Fam13b Fam13c Fam149a
Fam149b Fam151a Fam151b Fam161a Fam161b Fam162a Fam162b Fam163a Fam163b Fam167b Fam168a Fam168b Fam169a Fam169b Fam171a1 Fam171a2 Fam171b Fam174a Fam174c Fam178b Fam181b Fam184a Fam185a Fam186a Fam187b
Fam193a Fam193b Fam199x Fam204a Fam209 Fam20a Fam20b Fam20c Fam216a Fam217b Fam219a Fam219b Fam220a Fam221a Fam221b Fam222a Fam222b Fam227a Fam227b Fam228a Fam228b Fam229a Fam229b Fam234a Fam234b
Fam240a Fam241a Fam241b Fam32a Fam3a Fam3c Fam43a Fam43b Fam47e Fam50a Fam53a Fam53b Fam53c Fam72a Fam76a Fam76b Fam78a Fam78b Fam81a Fam89a Fam89b Fam8a1 Fam90a1b Fam91a1 Fam98a
Fam98b Fam98c Fan1 Fanca Fancb Fancc Fancd2 Fance Fancf Fancg Fanci Fancl Fank1 Far1 Far2 Farp1 Farp2 Fars2 Farsa Farsb Fas Fasn Fastk Fastkd1 Fastkd2
Fastkd3 Fastkd5 Fat1 Fau Faxc Fbf1 Fbh1 Fbl Fblim1 Fbln1 Fbln2 Fbln5 Fbln7 Fbn1 Fbp1 Fbp2 Fbrs Fbrsl1 Fbxl12 Fbxl13 Fbxl14 Fbxl16 Fbxl17 Fbxl18 Fbxl19
Fbxl2 Fbxl20 Fbxl21 Fbxl22 Fbxl3 Fbxl4 Fbxl5 Fbxl6 Fbxl7 Fbxl8 Fbxl9 Fbxo10 Fbxo11 Fbxo15 Fbxo16 Fbxo17 Fbxo2 Fbxo21 Fbxo22 Fbxo24 Fbxo25 Fbxo27 Fbxo28 Fbxo3 Fbxo30
Fbxo31 Fbxo32 Fbxo33 Fbxo34 Fbxo36 Fbxo38 Fbxo4 Fbxo40 Fbxo42 Fbxo43 Fbxo44 Fbxo45 Fbxo46 Fbxo47 Fbxo48 Fbxo5 Fbxo6 Fbxo7 Fbxo8 Fbxo9 Fbxw10 Fbxw11 Fbxw17 Fbxw2 Fbxw4
Fbxw5 Fbxw7 Fbxw8 Fbxw9 Fcer1g Fcf1 Fcgbp Fcgr3 Fcho1 Fcho2 Fchsd1 Fchsd2 Fcmr Fcsk Fdft1 Fdps Fdx2 Fdxacb1 Fdxr Fech Fem1a Fem1b Fem1c Fen1 Fer
Fer1l4 Fer1l6 Fermt1 Fermt2 Fermt3 Ferry3 Fes Fetub Fez1 Ffar2 Ffar4 Fgd1 Fgd2 Fgd3 Fgd4 Fgd5 Fgd6 Fgf1 Fgf10 Fgf12 Fgf13 Fgf15 Fgf17 Fgf2 Fgf22
Fgf23 Fgf7 Fgfbp1 Fgfr1 Fgfr1op2 Fgfr2 Fgfr3 Fgfr4 Fgfrl1 Fggy Fgl2 Fh1 Fhad1 Fhdc1 Fhip1b Fhip2a Fhit Fhl1 Fhl3 Fhl4 Fhod1 Fhod3 Fibcd1 Fibp Ficd
Fig4 Fign Fignl1 Filip1l Fip1l1 Fis1 Fitm2 Fiz1 Fkbp10 Fkbp14 Fkbp15 Fkbp1a Fkbp1b Fkbp2 Fkbp4 Fkbp5 Fkbp7 Fkbp8 Fkbp9 Fkbpl Fkrp Fktn Flad1 Flcn Flii
Flna Flnb Flot1 Flot2 Flrt3 Flt1 Flt3l Flvcr1 Flvcr2 Flywch1 Flywch2 Fmc1 Fmn1 Fmn2 Fmnl1 Fmnl2 Fmnl3 Fmo5 Fmod Fmr1 Fmr1nb Fn1 Fn3k Fn3krp Fnbp1
Fnbp1l Fnbp4 Fndc1 Fndc11 Fndc3a Fndc3b Fndc3c1 Fndc4 Fndc7 Fnip1 Fnip2 Fnta Fntb Focad Folr1 Fos Fosb Fosl1 Fosl2 Foxa1 Foxa2 Foxa3 Foxc1 Foxd1 Foxd2
Foxe3 Foxf2 Foxi3 Foxj1 Foxj2 Foxj3 Foxk1 Foxk2 Foxl2 Foxl3 Foxm1 Foxn2 Foxn3 Foxn4 Foxo1 Foxo3 Foxo4 Foxp1 Foxp2 Foxp4 Foxred1 Foxred2 Foxs1 Fpgs Fpgt
Fra10ac1 Fras1 Frat1 Frat2 Frem1 Frem2 Frg1 Frg2f1 Frmd4a Frmd4b Frmd5 Frmd6 Frmd8 Frmpd1 Frrs1l Frs2 Frs3 Fry Fryl Fscn1 Fsd1 Fsd1l Fsip1 Fst Fstl1
Fstl3 Fstl5 Fth1 Ftl1 Fto Ftsj1 Ftsj3 Fubp1 Fubp3 Fuca1 Fuca2 Fundc1 Fundc2 Fuom Furin Fus Fut10 Fut2 Fut4 Fut7 Fut8 Fut9 Fuz Fv1 Fxn
Fxr1 Fxr2 Fxyd1 Fxyd5 Fxyd6 Fyb1 Fyco1 Fyn Fyttd1 Fzd1 Fzd10 Fzd2 Fzd3 Fzd4 Fzd5 Fzd6 Fzd7 Fzd8 Fzd9 Fzr1 G2e3 G3bp1 G3bp2 G430095P16Rik G6pc3
G6pdx Gaa Gab1 Gab2 Gabarap Gabarapl1 Gabarapl2 Gabbr1 Gabpa Gabpb1 Gabpb2 Gabra1 Gabra2 Gabra5 Gabrb3 Gabrg3 Gabrq Gabrr2 Gad1 Gad2 Gadd45a Gadd45b Gadd45g Gadd45gip1 Gak
Gal Gal3st1 Gal3st3 Gal3st4 Gale Galk1 Galk2 Galns Galnt1 Galnt10 Galnt12 Galnt13 Galnt14 Galnt16 Galnt17 Galnt18 Galnt2 Galnt3 Galnt4 Galnt6 Galnt7 Galnt9 Galntl5 Galr1 Galr2
Galr3 Galt Gamt Gan Ganab Ganc Gap43 Gapdh Gapt Gapvd1 Gar1 Garem1 Garem2 Garin1a Garin3 Garin5a Garnl3 Garre1 Gars1 Gart Gas1 Gas2 Gas2l1 Gas2l2 Gas7
Gask1a Gask1b Gata1 Gata2 Gata3 Gata3os Gata3un Gata4 Gata5 Gata6 Gatad1 Gatad2a Gatad2b Gatb Gatc Gatd1 Gatd3a Gba1 Gba2 Gbe1 Gbf1 Gbp10 Gbp2 Gbp4 Gbp5
Gbp6 Gbp7 Gbp8 Gbp9 Gbx1 Gbx2 Gcat Gcc1 Gcc2 Gcdh Gcfc2 Gch1 Gchfr Gck Gckr Gclm Gcn1 Gcnt1 Gcnt2 Gcnt4 Gcsh Gda Gdap1 Gdap2 Gde1
Gdf1 Gdf11 Gdf15 Gdf5 Gdf7 Gdf9 Gdi1 Gdi2 Gdnf Gdpd1 Gdpd5 Gdpgp1 Gem Gemin2 Gemin4 Gemin6 Gemin7 Gemin8 Gen1 Get1 Get3 Get4 Gfap Gfer Gfi1b
Gfm1 Gfm2 Gfod1 Gfod2 Gfpt1 Gfpt2 Gfra1 Gfra4 Gfus Gga1 Gga2 Gga3 Ggact Ggct Ggcx Ggh Ggn Ggnbp1 Ggnbp2 Ggps1 Ggt1 Ggt5 Ggt7 Ggta1 Gh
Ghdc Ghitm Ghr Gid4 Gid8 Gigyf2 Gimap1 Gimap5 Gimap6 Gimap8 Gimap9 Gin1 Ginm1 Gins1 Gins2 Gins3 Gins4 Gip Gipc1 Gipc2 Gipc3 Git1 Git2 Gja1 Gja3
Gja4 Gja5 Gjb2 Gjb3 Gjb5 Gjb6 Gjc1 Gjc2 Gjd3 Gk Gk5 Gkap1 Gla Glb1 Glb1l Glb1l2 Glcci1 Glce Gldc Gldn Gle1 Glg1 Gli1 Gli2 Gli3
Glipr1 Glipr1l1 Glipr2 Glis1 Glis2 Glis3 Glmn Glmp Glod4 Glp1r Glp2r Glra2 Glrb Glrp1 Glrx Glrx2 Glrx3 Glrx5 Gls Gls2 Glt1d1 Glt6d2 Glt8d1 Glt8d2 Gltp
Glud1 Glul Glyat Glyr1 Gm10190 Gm10203 Gm10295 Gm10306 Gm10308 Gm10382 Gm10384 Gm10447 Gm10549 Gm10563 Gm10604 Gm10643 Gm10644 Gm10699 Gm10715 Gm10717 Gm10718 Gm10719 Gm10720 Gm10722 Gm10762
Gm10775 Gm10778 Gm10801 Gm10840 Gm10912 Gm10941 Gm10964 Gm11042 Gm11060 Gm1110 Gm11110 Gm11116 Gm11168 Gm11175 Gm11627 Gm11992 Gm12185 Gm12258 Gm12830 Gm14305 Gm14393 Gm14399 Gm14401 Gm14403 Gm14410
Gm14418 Gm14443 Gm15217 Gm15446 Gm1553 Gm15557 Gm16181 Gm16253 Gm16503 Gm17324 Gm17349 Gm17490 Gm17535 Gm19345 Gm19426 Gm19684 Gm20390 Gm20403 Gm20422 Gm20431 Gm20441 Gm20449 Gm20458 Gm20479 Gm20489
Gm20503 Gm20517 Gm20518 Gm20521 Gm20532 Gm20537 Gm20538 Gm20547 Gm20604 Gm20661 Gm20662 Gm20695 Gm20696 Gm21411 Gm21738 Gm21863 Gm21969 Gm21974 Gm21981 Gm21983 Gm21985 Gm21992 Gm2237 Gm2381 Gm266
Gm26620 Gm26920 Gm26938 Gm26965 Gm27021 Gm27029 Gm28036 Gm28041 Gm28042 Gm28043 Gm28044 Gm28047 Gm28051 Gm28308 Gm28539 Gm28557 Gm28778 Gm29094 Gm29394 Gm29427 Gm29609 Gm2a Gm3086 Gm3248 Gm3252
Gm3336 Gm3411 Gm3468 Gm3604 Gm3625 Gm37240 Gm3739 Gm37988 Gm42688 Gm42791 Gm42878 Gm42957 Gm43191 Gm43302 Gm43517 Gm43552 Gm43720 Gm43738 Gm44503 Gm4779 Gm49342 Gm49486 Gm5113 Gm5134 Gm5141
Gm5148 Gm525 Gm527 Gm5444 Gm5447 Gm5464 Gm5468 Gm5475 Gm5617 Gm6034 Gm6569 Gm6658 Gm6871 Gm7008 Gm8108 Gm8113 Gm8206 Gm8369 Gm973 Gm9776 Gm9821 Gm9837 Gm9903 Gm9922 Gm9925
Gm9936 Gm9945 Gm9949 Gm9955 Gm9958 Gm9978 Gmcl1 Gmds Gmeb1 Gmeb2 Gmfb Gmfg Gmip Gmnn Gmppa Gmppb Gmpr Gmpr2 Gmps Gna11 Gna12 Gna13 Gna14 Gna15 Gnai1
Gnai2 Gnai3 Gnal Gnao1 Gnaq Gnas Gnat1 Gnaz Gnb1 Gnb1l Gnb2 Gnb3 Gnb4 Gne Gng10 Gng12 Gng13 Gng2 Gng3 Gng5 Gng7 Gngt2 Gnl1 Gnl2 Gnl3
Gnl3l Gnmt Gnpat Gnpda1 Gnpda2 Gnpnat1 Gnptab Gnptg Golga1 Golga2 Golga3 Golga4 Golga5 Golga7 Golgb1 Golim4 Golm1 Golm2 Golph3 Golph3l Golt1a Golt1b Gon4l Gon7 Gopc
Gorab Gorasp1 Gorasp2 Gosr1 Gosr2 Got1 Got1l1 Gp5 Gpaa1 Gpalpp1 Gpam Gpank1 Gpat2 Gpat3 Gpat4 Gpatch1 Gpatch11 Gpatch2 Gpatch2l Gpatch3 Gpatch4 Gpatch8 Gpbar1 Gpbp1 Gpbp1l1
Gpc1 Gpc2 Gpc3 Gpc4 Gpc6 Gpcpd1 Gpd1l Gpd2 Gpha2 Gphn Gphr Gpi1 Gpkow Gpm6b Gpn1 Gpn2 Gpn3 Gpr107 Gpr108 Gpr12 Gpr132 Gpr137 Gpr137c Gpr141 Gpr143
Gpr146 Gpr149 Gpr155 Gpr156 Gpr157 Gpr160 Gpr162 Gpr173 Gpr174 Gpr176 Gpr179 Gpr18 Gpr180 Gpr183 Gpr19 Gpr21 Gpr27 Gpr3 Gpr35 Gpr45 Gpr55 Gpr63 Gpr65 Gpr68 Gpr83
Gpr85 Gprasp1 Gprasp2 Gprasp3 Gprc5a Gprc5b Gprc5c Gprin3 Gps1 Gps2 Gpsm1 Gpsm2 Gpsm3 Gpt Gpt2 Gpx1 Gpx3 Gpx4 Gpx7 Gpx8 Gramd1a Gramd1b Gramd1c Gramd2a Gramd2b
Gramd4 Grap Grb10 Grb14 Grb2 Grb7 Grcc10 Greb1 Greb1l Grem1 Grem2 Grep1 Grhl1 Grhl2 Grhpr Gria3 Gria4 Grid1 Grid2 Grid2ip Grik2 Grik3 Grik4 Grin1 Grin2a
Grin2b Grin2c Grin3a Grina Grip1 Grip2 Gripap1 Grk2 Grk3 Grk4 Grk5 Grk6 Grm1 Grm2 Grm3 Grm8 Grn Grpel1 Grpel2 Grsf1 Grtp1 Grwd1 Gsap Gsc2 Gsdmd
Gsdme Gse1 Gsk3a Gsk3b Gskip Gsn Gspt1 Gspt2 Gsr Gss Gsta3 Gsta4 Gsta5 Gstcd Gstk1 Gstm1 Gstm2 Gstm4 Gstm5 Gstm7 Gsto1 Gsto2 Gstp1 Gstp2 Gstp3
Gstt1 Gstt2 Gstt3 Gstz1 Gtf2a1 Gtf2a1l Gtf2a2 Gtf2b Gtf2e1 Gtf2e2 Gtf2f1 Gtf2f2 Gtf2h1 Gtf2h2 Gtf2h3 Gtf2h4 Gtf2h5 Gtf2i Gtf2ird1 Gtf2ird2 Gtf3a Gtf3c1 Gtf3c2 Gtf3c3 Gtf3c4
Gtf3c5 Gtf3c6 Gtpbp1 Gtpbp10 Gtpbp2 Gtpbp3 Gtpbp4 Gtpbp6 Gtpbp8 Gtse1 Gtsf1 Gucd1 Gucy1a1 Gucy1a2 Gucy1b1 Guf1 Guk1 Gulo Gulp1 Gusb Gxylt1 Gypa Gypc Gys1 Gzf1
H13 H1f0 H1f1 H1f10 H1f2 H1f3 H1f4 H1f5 H1f9 H2-D1 H2-DMa H2-DMb2 H2-K1 H2-M10.2 H2-M2 H2-M5 H2-Oa H2-Ob H2-Q10 H2-Q4 H2-Q6 H2-Q7 H2-T10 H2-T22 H2-T23
H2-T24 H2-T3 H2ac10 H2ac11 H2ac12 H2ac13 H2ac15 H2ac18 H2ac20 H2ac21 H2ac22 H2ac23 H2ac25 H2ac4 H2ac6 H2ac7 H2ac8 H2aj H2ax H2az1 H2az2 H2bc1 H2bc12 H2bc14 H2bc18
H2bc21 H2bc22 H2bc27 H2bc3 H2bc4 H2bc7 H2bc9 H3-3a H3c1 H3c2 H4c1 H60b H6pd Habp4 Hacd1 Hacd2 Hacd3 Hacd4 Hace1 Hacl1 Hacl2 Hadh Hadha Hadhb Hagh
Haghl Hap1 Hapln2 Hapln4 Harbi1 Hars1 Hars2 Has3 Haspin Hat1 Haus1 Haus2 Haus3 Haus4 Haus5 Haus6 Haus7 Haus8 Havcr1 Hax1 Hbegf Hbp1 Hbq1a Hbq1b Hbs1l
Hcar1 Hccs Hcfc1 Hcfc1r1 Hcfc2 Hcls1 Hcn1 Hcn2 Hcn4 Hcrtr1 Hcrtr2 Hcst Hdac1 Hdac10 Hdac11 Hdac4 Hdac5 Hdac6 Hdac7 Hdac8 Hdac9 Hdc Hddc2 Hddc3 Hdgf
Hdgfl2 Hdgfl3 Hdhd2 Hdhd3 Hdhd5 Hdlbp Hdx Heatr1 Heatr3 Heatr5a Heatr5b Heatr6 Hebp1 Heca Hectd1 Hectd2 Hectd3 Hectd4 Hecw2 Heg1 Helb Hells Helq Helt Helz
Helz2 Hemgn Hemk1 Hemk2 Henmt1 Hepacam2 Herc1 Herc2 Herc3 Herc4 Herc6 Herpud1 Herpud2 Hes1 Hes2 Hes5 Hes6 Hesx1 Hexa Hexb Hexd Hexim1 Hexim2 Heyl Hfe
Hfm1 Hgf Hgfac Hgh1 Hgs Hgsnat Hhat Hhatl Hhex Hhipl1 Hibadh Hibch Hic1 Hic2 Hif1a Hif1an Hif3a Higd1a Higd2a Hikeshi Hilpda Hinfp Hint1 Hint2 Hint3
Hip1 Hip1r Hipk1 Hipk2 Hipk3 Hipk4 Hira Hirip3 Hist1h2ap Hivep1 Hivep2 Hivep3 Hjurp Hk1 Hk2 Hkdc1 Hlcs Hlf Hltf Hlx Hmbox1 Hmces Hmcn1 Hmcn2 Hmg20a
Hmg20b Hmga1 Hmga2 Hmgb1 Hmgb2 Hmgb3 Hmgcl Hmgcll1 Hmgcr Hmgcs1 Hmgn1 Hmgn2 Hmgn5 Hmgxb3 Hmgxb4 Hmmr Hmox1 Hmox2 Hmx1 Hmx2 Hnf1a Hnf1b Hnrnpa0 Hnrnpa1 Hnrnpa2b1
Hnrnpa3 Hnrnpab Hnrnpc Hnrnpd Hnrnpdl Hnrnpf Hnrnph1 Hnrnph2 Hnrnph3 Hnrnpk Hnrnpl Hnrnpll Hnrnpm Hnrnpr Hnrnpu Hnrnpul1 Hnrnpul2 Hoga1 Homer1 Homer3 Homez Hook1 Hook2 Hook3 Hopx
Hormad1 Hormad2 Hoxa1 Hoxa3 Hoxa4 Hoxa5 Hoxa6 Hoxa7 Hoxa9 Hoxb4 Hoxb5 Hoxb7 Hoxb9 Hoxc10 Hoxc11 Hoxc4 Hoxc5 Hoxc6 Hoxc8 Hoxd13 Hoxd3 Hoxd9 Hp Hp1bp3 Hpca
Hpcal1 Hpcal4 Hpf1 Hpgd Hpn Hprt1 Hps1 Hps3 Hps4 Hps5 Hps6 Hpse Hras Hrh1 Hrh2 Hrh4 Hrk Hrob Hs1bp3 Hs2st1 Hs3st1 Hs3st2 Hs3st3a1 Hs3st3b1 Hs3st4
Hs3st5 Hs3st6 Hs6st1 Hs6st2 Hs6st3 Hsbp1 Hscb Hsd11b1 Hsd17b10 Hsd17b11 Hsd17b12 Hsd17b14 Hsd17b4 Hsd17b7 Hsd17b8 Hsd3b7 Hsdl1 Hsdl2 Hsf1 Hsf2 Hsf2bp Hsf4 Hsf5 Hsh2d Hsp90aa1
Hsp90ab1 Hsp90b1 Hspa12a Hspa12b Hspa13 Hspa14 Hspa1a Hspa1b Hspa1l Hspa2 Hspa4 Hspa4l Hspa5 Hspa8 Hspa9 Hspb1 Hspb6 Hspb9 Hspbap1 Hspbp1 Hspd1 Hspe1 Hspg2 Hsph1 Htatip2
Htatsf1 Htr1a Htr3a Htr4 Htr5a Htr5b Htr6 Htra1 Htra2 Htra3 Htra4 Hunk Hus1 Huwe1 Hvcn1 Hyal1 Hyal2 Hyal3 Hycc1 Hycc2 Hydin Hyi Hykk Hyls1 Hyou1
Hypk Iah1 Iars1 Iars2 Iba57 Ibtk Ica1 Ica1l Icam1 Icam2 Icam4 Icam5 Ice1 Ice2 Icmt Icos Icosl Id1 Id2 Id3 Id4 Idh1 Idh2 Idh3a Idh3b
Idh3g Idi1 Idnk Ido1 Ido2 Ids Idua Ier2 Ier3 Ier3ip1 Ier5 Ier5l Iffo1 Iffo2 Ifi27 Ifi27l2a Ifi30 Ifi35 Ifi47 Ifih1 Ifit1 Ifit1bl2 Ifit2 Ifitm10 Ifitm2
Ifitm3 Ifitm5 Ifitm7 Ifna13 Ifnar1 Ifnar2 Ifngr1 Ifngr2 Ifnlr1 Ifrd1 Ifrd2 Ift122 Ift140 Ift172 Ift20 Ift22 Ift25 Ift27 Ift38 Ift46 Ift52 Ift54 Ift56 Ift57 Ift70a1
Ift70a2 Ift70b Ift74 Ift80 Ift81 Ift88 Iftap Igbp1 Igdcc4 Igf1 Igf1r Igf2bp1 Igf2bp2 Igf2bp3 Igf2r Igfals Igfbp2 Igfbp3 Igfbp4 Igfn1 Ighmbp2 Ighv1-67 Igkv1-35 Igkv8-19 Igsf10
Igsf3 Igsf6 Igsf8 Igsf9 Igsf9b Igtp Ik Ikbip Ikbkb Ikbke Ikbkg Ikzf2 Ikzf3 Ikzf4 Ikzf5 Il10 Il10ra Il10rb Il11 Il11ra1 Il12rb1 Il12rb2 Il13 Il13ra1 Il15ra
Il16 Il17f Il17rd Il17re Il1r1 Il1r2 Il1rap Il1rl2 Il20ra Il21 Il21r Il22ra1 Il23a Il24 Il27ra Il2ra Il2rb Il2rg Il31 Il34 Il3ra Il4i1 Il4ra Il6ra Il6st
Il7 Il7r Il9 Ildr1 Ildr2 Ilf2 Ilf3 Ilk Ilkap Ilrun Immp1l Immp2l Immt Imp3 Imp4 Impa1 Impa2 Impact Impdh1 Impdh2 Inafm1 Inafm2 Inava Inca1 Incenp
Inf2 Ing1 Ing2 Ing3 Ing4 Ing5 Inha Inhbb Inhbc Inhbe Inhca Inip Inka1 Inka2 Ino80 Ino80b Ino80c Ino80d Ino80e Inpp1 Inpp4a Inpp4b Inpp5a Inpp5b Inpp5d
Inpp5e Inpp5f Inpp5j Inpp5k Inppl1 Insc Insig1 Insig2 Insl6 Insm1 Insr Insyn1 Insyn2b Ints1 Ints10 Ints11 Ints12 Ints13 Ints14 Ints2 Ints3 Ints4 Ints5 Ints6 Ints6l
Ints7 Ints8 Ints9 Invs Ip6k1 Ip6k2 Ipcef1 Ipmk Ipo11 Ipo13 Ipo4 Ipo5 Ipo7 Ipo8 Ipo9 Ipp Ippk Iqank1 Iqcb1 Iqcc Iqce Iqcg Iqch Iqck Iqgap1
Iqgap2 Iqgap3 Iqsec1 Iqsec3 Irag1 Irag2 Irak1 Irak1bp1 Irak2 Irak3 Irak4 Ireb2 Irf1 Irf2 Irf2bp1 Irf2bp2 Irf2bpl Irf3 Irf4 Irf5 Irf6 Irf7 Irf8 Irf9 Irgm1
Irgm2 Irgq Irs1 Irs2 Irs3 Irs4 Irx2 Irx3 Irx4 Irx6 Isca1 Isca2 Iscu Isg15 Isg20l2 Isl1 Islr2 Ism2 Isoc1 Isoc2a Isoc2b Ist1 Isy1 Isyna1 Itch
Itfg1 Itfg2 Itga11 Itga2b Itga3 Itga4 Itga5 Itga6 Itga7 Itga8 Itga9 Itgal Itgav Itgb1 Itgb1bp1 Itgb2 Itgb3 Itgb3bp Itgb4 Itgb5 Itgb7 Itgb8 Itgbl1 Itih1 Itih5
Itk Itm2a Itm2b Itm2c Itpa Itpk1 Itpka Itpkb Itpkc Itpr1 Itpr2 Itpr3 Itprid2 Itprip Itpripl1 Itpripl2 Itsn1 Itsn2 Ivd Ivns1abp Iws1 Izumo1 Izumo1r Izumo2 Izumo4
Jade1 Jade2 Jade3 Jag1 Jag2 Jagn1 Jak1 Jak2 Jak3 Jakmip1 Jaml Jarid2 Jazf1 Jdp2 Jhy Jkamp Jmjd1c Jmjd4 Jmjd6 Jmjd7 Jmjd8 Josd1 Josd2 Jph2 Jph3
Jpt1 Jpt2 Jrk Jrkl Jtb Jun Junb Jund Jup Kalrn Kank1 Kank2 Kank3 Kank4 Kansl1 Kansl1l Kansl2 Kansl3 Kantr Kars1 Kash5 Kat14 Kat2a Kat2b Kat5
Kat6a Kat6b Kat7 Kat8 Katna1 Katnal1 Katnal2 Katnb1 Katnbl1 Katnip Kazald1 Kazn Kbtbd11 Kbtbd12 Kbtbd2 Kbtbd3 Kbtbd4 Kbtbd6 Kbtbd7 Kbtbd8 Kcmf1 Kcna3 Kcna7 Kcnab1 Kcnab2
Kcnab3 Kcnb1 Kcnc2 Kcnc3 Kcnd3 Kcne3 Kcng2 Kcng3 Kcnh1 Kcnh2 Kcnh4 Kcnh6 Kcnh7 Kcnip2 Kcnip3 Kcnip4 Kcnj11 Kcnj12 Kcnj2 Kcnj3 Kcnj4 Kcnj5 Kcnj6 Kcnk10 Kcnk13
Kcnk15 Kcnk16 Kcnk2 Kcnk4 Kcnk5 Kcnk6 Kcnma1 Kcnmb4 Kcnn2 Kcnn4 Kcnq1 Kcnq3 Kcnq5 Kcnt1 Kcnt2 Kcnv1 Kcp Kctd1 Kctd10 Kctd11 Kctd12 Kctd13 Kctd14 Kctd15 Kctd17
Kctd18 Kctd19 Kctd2 Kctd20 Kctd21 Kctd3 Kctd6 Kctd7 Kctd9 Kdelr1 Kdelr2 Kdelr3 Kdf1 Kdg4 Kdm1a Kdm1b Kdm2b Kdm3a Kdm3b Kdm4a Kdm4b Kdm4c Kdm4d Kdm5a Kdm5b
Kdm5c Kdm5d Kdm6a Kdm6b Kdm7a Kdm8 Kdr Kdsr Keap1 Khdc4 Khdrbs1 Khdrbs3 Khk Khnyn Khsrp Kiaa0100 Kiaa0895 Kiaa1522 Kidins220 Kif11 Kif12 Kif13a Kif13b Kif14 Kif15
Kif16b Kif17 Kif18a Kif18b Kif19b Kif1a Kif1b Kif1c Kif20a Kif20b Kif21b Kif22 Kif23 Kif24 Kif26a Kif26b Kif2a Kif2c Kif3a Kif3b Kif4 Kif5b Kif5c Kif6 Kif7
Kif9 Kifap3 Kifbp Kifc1 Kifc2 Kifc3 Kifc5b Kin Kirrel1 Kirrel3 Kiss1 Kiss1r Kit Kitl Kiz Klc1 Klc2 Klc3 Klc4 Klf10 Klf11 Klf13 Klf15 Klf16 Klf2
Klf3 Klf4 Klf5 Klf7 Klf9 Klhdc1 Klhdc10 Klhdc2 Klhdc3 Klhdc4 Klhdc7a Klhdc7b Klhdc8a Klhdc8b Klhdc9 Klhl10 Klhl11 Klhl12 Klhl13 Klhl15 Klhl17 Klhl18 Klhl2 Klhl20 Klhl21
Klhl22 Klhl23 Klhl24 Klhl25 Klhl26 Klhl28 Klhl29 Klhl32 Klhl33 Klhl34 Klhl35 Klhl36 Klhl40 Klhl42 Klhl5 Klhl6 Klhl7 Klhl9 Klk5 Klk6 Klk8 Klrd1 Klre1 Kmt2a Kmt2b
Kmt2d Kmt2e Kmt5a Kmt5b Kmt5c Kndc1 Knl1 Knop1 Knstrn Kntc1 Kpna1 Kpna2 Kpna3 Kpna4 Kpna6 Kpna7 Kpnb1 Kptn Krabd3 Kras Krcc1 Kremen1 Kremen2 Kri1 Krit1
Krr1 Krt18 Krt2 Krt39 Krt7 Krt72 Krt8 Krt86 Krt87 Krtap13-23 Krtap15-1 Krtap17-1 Krtcap2 Krtcap3 Ksr1 Ksr2 Kti12 Ktn1 Kxd1 Kyat1 Kyat3 Kynu L1cam L1td1 L2hgdh
L3hypdh L3mbtl1 L3mbtl2 L3mbtl3 Lacc1 Lactb Lactb2 Lad1 Lag3 Lage3 Lair1 Lama1 Lama3 Lama4 Lamb1 Lamb2 Lamb3 Lamc1 Lamc2 Lamc3 Lamp1 Lamp2 Lamp5 Lamtor1 Lamtor2
Lamtor3 Lamtor4 Lamtor5 Lancl1 Lancl2 Lap3 Laptm4a Laptm5 Large1 Large2 Larp1 Larp1b Larp4 Larp4b Larp6 Larp7 Lars1 Lars2 Las1l Lasp1 Lat Lat2 Lats1 Lats2 Lax1
Layn Lbh Lbhd1 Lbhd2 Lbp Lbr Lbx2 Lca5 Lca5l Lce1e Lce3e Lce6a Lck Lclat1 Lcmt1 Lcmt2 Lcn2 Lcor Lcorl Lcp1 Lcp2 Ldaf1 Ldah Ldb1 Ldc1
Ldha Ldhal6b Ldhb Ldhd Ldlr Ldlrad3 Ldlrad4 Ldlrap1 Lef1 Lefty1 Lefty2 Lekr1 Lemd1 Lemd2 Lemd3 Leng1 Leng8 Leo1 Lep Lepr Leprot Leprotl1 Letm1 Letm2 Letmd1
Lfng Lgals1 Lgals3 Lgals3bp Lgals8 Lgals9 Lgalsl Lgi3 Lgi4 Lgmn Lgr4 Lgr6 Lhcgr Lhfpl2 Lhfpl6 Lhfpl7 Lhpp Lhx1 Lhx2 Lhx6 Lhx9 Lias Liat1 Lif Lifr
Lig1 Lig3 Lig4 Lima1 Limch1 Limd1 Limd2 Lime1 Limk1 Limk2 Lims1 Lims2 Lin28a Lin37 Lin52 Lin54 Lin7c Lin9 Lingo1 Lingo2 Lingo3 Lingo4 Lins1 Lipa Lipc
Lipe Lipg Liph Lipo3 Lipt1 Litaf Lix1 Lkaaear1 Llgl1 Llgl2 Llph Lman1 Lman2 Lman2l Lmbr1 Lmbr1l Lmbrd1 Lmbrd2 Lmf1 Lmf2 Lmln Lmna Lmnb1 Lmnb2 Lmo1
Lmo2 Lmo4 Lmo7 Lmtk2 Lmtk3 Lnpep Lnpk Lnx1 Lnx2 Lonp1 Lonp2 Lonrf1 Lonrf2 Loricrin Lox Loxl3 Loxl4 Lpar1 Lpar2 Lpar3 Lpar4 Lpar5 Lpcat1 Lpcat2 Lpcat3
Lpcat4 Lpgat1 Lpin1 Lpin2 Lpin3 Lpp Lpxn Lrba Lrch1 Lrch3 Lrch4 Lrcol1 Lrfn1 Lrfn2 Lrfn3 Lrfn4 Lrfn5 Lrguk Lrif1 Lrig1 Lrig2 Lrit3 Lrp1 Lrp10 Lrp11
Lrp12 Lrp2 Lrp2bp Lrp3 Lrp4 Lrp5 Lrp6 Lrp8 Lrpap1 Lrpprc Lrr1 Lrrc1 Lrrc14 Lrrc15 Lrrc2 Lrrc23 Lrrc24 Lrrc25 Lrrc27 Lrrc28 Lrrc3 Lrrc31 Lrrc32 Lrrc34 Lrrc36
Lrrc3c Lrrc4 Lrrc40 Lrrc41 Lrrc42 Lrrc45 Lrrc46 Lrrc47 Lrrc49 Lrrc4c Lrrc51 Lrrc56 Lrrc57 Lrrc58 Lrrc59 Lrrc63 Lrrc7 Lrrc71 Lrrc74b Lrrc75a Lrrc75b Lrrc78 Lrrc8a Lrrc8b Lrrc8c
Lrrc8d Lrrc9 Lrrcc1 Lrrfip1 Lrrfip2 Lrriq3 Lrriq4 Lrrk1 Lrrk2 Lrrn1 Lrrn4 Lrrn4cl Lrrtm1 Lrrtm3 Lrsam1 Lrwd1 Lsamp Lsg1 Lsm1 Lsm10 Lsm11 Lsm12 Lsm14a Lsm14b Lsm2
Lsm3 Lsm4 Lsm5 Lsm6 Lsm7 Lsm8 Lsmem1 Lsp1 Lsr Lss Lst1 Lta Lta4h Ltb Ltb4r2 Ltbp1 Ltbp2 Ltbp4 Ltbr Ltf Ltn1 LTO1 Ltv1 Luc7l Luc7l2
Luc7l3 Lurap1 Luzp1 Luzp2 Lvrn Lxn Ly6a Ly6e Ly6g5b Ly6g6c Ly75 Ly9 Ly96 Lyar Lyl1 Lyn Lypd4 Lypd5 Lypd6b Lypla1 Lypla2 Lyrm1 Lyrm2 Lyrm4 Lyrm7
Lyrm9 Lyset Lysmd1 Lysmd2 Lysmd3 Lysmd4 Lyst Lyzl4 Lyzl6 Lzic Lztfl1 Lztr1 Lzts1 Lzts2 Lzts3 M1ap M6pr Mab21l2 Mab21l3 Mab21l4 Macf1 Macir Maco1 Macrod1 Macrod2
Macroh2a1 Mad1l1 Mad2l1 Mad2l1bp Mad2l2 Madcam1 Madd Maea Mael Maf Maf1 Mafa Mafb Maff Mafg Mageb16 Mageb3 Maged1 Maged2 Magee2 Mageh1 Magi1 Magi2 Magi3 Magoh
Magohb Magt1 Maip1 Majin Mak16 Mall Malsu1 Malt1 Mamdc2 Mamdc4 Maml1 Maml2 Maml3 Mamld1 Mamstr Man1a Man1a2 Man1b1 Man1c1 Man2a1 Man2a2 Man2b2 Man2c1 Manba Manbal
Manea Maneal Manf Mansc1 Mansc4 Maoa Map10 Map1a Map1b Map1lc3a Map1lc3b Map1s Map2k1 Map2k2 Map2k3 Map2k4 Map2k5 Map2k6 Map2k7 Map3k1 Map3k10 Map3k11 Map3k12 Map3k14 Map3k15
Map3k2 Map3k20 Map3k21 Map3k3 Map3k4 Map3k5 Map3k6 Map3k7 Map3k8 Map3k9 Map4 Map4k1 Map4k2 Map4k3 Map4k4 Map4k5 Map6 Map7 Map7d1 Map7d3 Map9 Mapda Mapk1 Mapk10 Mapk11
Mapk12 Mapk14 Mapk1ip1 Mapk1ip1l Mapk3 Mapk4 Mapk6 Mapk7 Mapk8 Mapk8ip1 Mapk8ip3 Mapk9 Mapkap1 Mapkapk2 Mapkapk3 Mapkapk5 Mapkbp1 Mapre1 Mapre2 Mapt Marchf1 Marchf11 Marchf2 Marchf3 Marchf4
Marchf5 Marchf6 Marchf7 Marchf8 Marchf9 Marcks Marcksl1 Marf1 Mark1 Mark2 Mark3 Mark4 Mars1 Mars2 Marveld1 Marveld3 Maskbp3 Masp2 Mast1 Mast2 Mast3 Mast4 Mastl Mat2a Mat2b
Matcap1 Matk Matn2 Matn3 Matr3 Mau2 Mavs Max Mb21d2 Mbd2 Mbd3 Mbd4 Mbd5 Mbd6 Mbip Mblac1 Mblac2 Mbnl1 Mbnl2 Mbnl3 Mboat1 Mboat2 Mboat7 Mbp Mbtd1
Mbtps1 Mbtps2 Mc1r Mc3r Mc5r Mcam Mcat Mcc Mccc1 Mccc2 Mcee Mcemp1 Mcf2l Mcfd2 Mchr1 Mcidas Mcl1 Mcm10 Mcm2 Mcm3 Mcm3ap Mcm4 Mcm6 Mcm7 Mcm8
Mcm9 Mcmbp Mcoln1 Mcoln2 Mcph1 Mcrip1 Mcrip2 Mcrs1 Mctp1 Mctp2 Mcts1 Mcts2 Mcu Mcub Mcur1 Mdc1 Mdfi Mdfic Mdga2 Mdh1 Mdh1b Mdh2 Mdk Mdm2 Mdm4
Mdn1 Mdp1 Me1 Me2 Me3 Mea1 Meaf6 Meak7 Mecom Mecp2 Mecr Med1 Med10 Med11 Med12 Med12l Med13 Med13l Med14 Med15 Med16 Med17 Med18 Med19 Med20
Med21 Med22 Med24 Med25 Med26 Med27 Med28 Med29 Med30 Med31 Med4 Med6 Med7 Med8 Med9 Mef2a Mef2b Mef2c Mef2d Mefv Megf10 Megf11 Megf6 Megf8 Megf9
Mei1 Meig1 Meiob Meioc Meiosin Meis1 Meis2 Meis3 Meltf Memo1 Men1 Mepce Mertk Mesd Mesp1 Mest Met Metap1 Metap1d Metap2 Metrn Metrnl Mettl1 Mettl13 Mettl14
Mettl15 Mettl16 Mettl17 Mettl18 Mettl2 Mettl21a Mettl22 Mettl23 Mettl24 Mettl25 Mettl25b Mettl26 Mettl27 Mettl28 Mettl3 Mettl4 Mettl5 Mettl6 Mettl8 Mettl9 Mex3a Mex3b Mex3c Mex3d Mfap1a
Mfap1b Mfap2 Mfap3 Mfap3l Mfap4 Mfap5 Mff Mfhas1 Mfn1 Mfn2 Mfng Mfsd1 Mfsd11 Mfsd2a Mfsd6 Mfsd6l Mfsd8 Mga Mgarp Mgat1 Mgat2 Mgat4a Mgat4b Mgat4e Mgat5
Mgat5b Mgll Mgme1 Mgmt Mgrn1 Mgst1 Mgst2 Mgst3 Mia Mia2 Mia3 Mib1 Mib2 Mical1 Mical2 Mical3 Micall1 Micall2 Micos10 Micos13 Micu1 Micu2 Mid1 Mid1ip1 Mid2
Mideas Midn Mief1 Mief2 Mien1 Mier1 Mier2 Mier3 Mif Mif4gd Miga1 Miga2 Miip Milr1 Mims1 Mindy1 Mindy2 Mindy3 Mindy4 Mink1 Minpp1 Mios Mipep Mipol1 Mis12
Mis18a Mis18bp1 Misp Misp3 Mitd1 Mitf Mix23 Mixl1 Mki67 Mkks Mkln1 Mknk1 Mknk2 Mkrn1 Mkrn2 Mkrn3 Mks1 Mkx Mlana Mlec Mlf1 Mlf2 Mlh1 Mlh3 Mlkl
Mllt1 Mllt10 Mllt11 Mllt3 Mllt6 Mlph Mlst8 Mlx Mlxip Mlxipl Mlycd Mmaa Mmab Mmachc Mmadhc Mmd Mme Mmgt1 Mmgt2 Mmp14 Mmp15 Mmp16 Mmp17 Mmp19 Mmp2
